Organism: Homo sapiens
Source: Human Reference Atlas ASCT+B tables
Organ: allen brain
References: Siletti, Kimberly et al. 2022. "Transcriptomic diversity of cell types across the adult human brain." bioRxiv. https://doi.org/10.1101/2022.10.12.511898; https://doi.org/10.1101/2022.10.12.511898

Gene markers (4):
CERCAM, MOBP, SLC5A11, OPALIN

Cell type: Oligo_45, allen brain
Located in: brain
